Organism: Homo sapiens
Source: ChEA3 tissue library, upper GI
Content: genes co-expressed with the factor in samples of this tissue

Co-expressed genes (300):
RP4-740C4.5, MTCYBP19, RP11-473O4.1, MTND5P29, HSFX2, CYP7A1, ELOA3BP, MED7, RPL21P126, AP000797.2, UBBP5, PCYOX1L, CCL26, RP1-206D15.5, RP11-509M23.1, PIP5K1P1, HNRNPA1P72, CXorf65, RPS7P13, ENSAP2, SUMO2P16, OR5BE1P, RPL12P26, TRIM22, HDDC2,
CFL1P5, RP11-281O15.7, EEF1A1P24, RP11-240E2.2, RP11-1074O12.1, RIT2, SDR42E2, NCAPGP1, RP11-844G16.1, ZNF833P, ARSI, RP11-40H20.5, RP4-566D2.1, OLFML1, RP11-483K5.2, RPS12P28, SMCO3, GPR17, TMCC3, RPSAP46, RPL6P29, TBC1D3P2, ZNF711, AC156455.2, RP11-44N17.2,
KCNJ8, RP11-74E24.2, RGPD2, RAB7B, FAM3C2P, RPS10P5, CTD-2224J9.4, DLX3, BTK, BMPER, RP11-567O18.1, FBXO38, TMEM106A, LDHBP2, RP11-129B9.1, NMUR2, RP11-445N18.3, FABP5P11, ATP5MC2P3, NUP160, RP11-177C12.4, CTD-3214H19.12, KARS1P1, RP1-22N22.1, MYCT1,
RP11-158N24.1, RPL18AP2, RPL26P34, AC073657.1, OR7E5P, CD40, EEF1B2P2, OR7E128P, OSBPL1A, AC006335.11, RP1-40G4P.1, EVA1B, GAS7, TMEM229A, AC098824.6, LUZP4P1, RP11-420A21.1, PIGQ, RP11-382N13.1, PCDHB3, C1orf35, RPS2P44, COL25A1, AL135791.1, AC011530.4,
GPATCH1, COPZ2, PCDHB7, FOXD4L5, POC1A, TSNAX-DISC1, STK16, AIMP1P1, TOE1, AP002381.2, RP11-226L15.1, ROR2, RP11-798K23.5, CTC-458A3.1, WDR46, MAGEB3, LZTS2, ZNF200, C19orf38, RP11-475E11.9, RP11-1396O13.2, ZNF530, TMC1, HNRNPA1P10, SMARCD3,
TM2D2, MBTPS2, PALM3, RP11-352E6.2, PFKFB4, RPL5P23, HSF2BP, ZW10, XRCC1, CLEC3B, RPS17P2, H3P44, CRYAB, NOC2LP1, SERTAD1, SLC38A7, RPL7P32, KRT18P4, DMRTC2, APOC4, ZNF146, KANSL3, TMCO5A, RP11-1084A12.1, CYB5D1,
C10orf143, TNS2, JHY, TMEM185A, YJEFN3, COLGALT2, PXDNL, CTD-2410N18.1, RFPL3S, AC006960.5, OSBPL9, RPL26P3, GPATCH3, AARSD1, TATDN1P1, TRABD, RP11-170N16.2, RPL31P2, MC2R, RP11-386M24.1, GMPS, CCDC102B, C17orf75, ADCY2, ITFG2,
SP4, S1PR5, RP11-1046B16.1, CTD-3131K8.1, ZIK1, REXO4, TMEM176B, HIGD1AP17, BYSL, ZNF852, ZNF420, SHLD1, XPNPEP2, EFR3A, S100B, ATP13A3, PSD, ARHGEF3, GRM5, RP4-756H11.5, RP11-466F5.3, ZNF777, CICP7, NPHP3-ACAD11, RP11-355O1.7,
DNA2, RP11-118H4.1, SUPT16HP1, RAB34, RECQL, NR3C1, PLEKHH3, RP11-389O22.5, PLEKHH2, METTL13, LZTFL1, PDE10A, RPL5P2, RP11-524C21.1, AL590762.7, RP11-745O10.4, AP000354.2, NPAP1P2, MARCHF9, MTCO2P20, RP3-419C19.2, AC015922.5, DPPA3, IL31RA, RP11-1070B7.3,
RP11-263K19.8, ALKBH1, AC013461.1, CLDND1, EIF3KP2, RNF103-CHMP3, RPL21P104, RAD18, GCNT1, REPS1, ASCC3, RP11-685B14.3, RPE, UBE2F-SCLY, AC026271.5, FLI1, SELENOO, EFL1, MST1, CCDC121, MMP10, SUMO4, SNX25, PDZRN4, SLC26A6,
DDX5, LRMDA, RP11-546B8.5, MIS18A, USP24, NR2F6, SIRPA, RP11-6B6.3, RP11-715I4.1, KMT2B, RP11-366M4.1, IQGAP3, GTF2A1, BTF3L4P2, FTH1P5, HMGB3P17, ID3, PANX1, B4GALNT1, RPL23AP37, RPL36AP26, NSRP1P1, CHST15, CCL8, ATAD5,
KAT6A, CASTOR1, PRXL2B, FKBP7, ATF4, OR7E21P, CDIPT, MAP4K4, MYO1B, RCCD1, CMTM1, LGI4, PPP2R5C, DHFR2, RPL17P50, FAM90A2P, CROT, SLC39A7, GOSR2, MPDZ, ZSCAN26, RARRES2, DIS3L2, OIT3, TRA2A

Transcription factor: HEYL (hes related family bHLH transcription factor with YRPW motif like)
